Disease: inflammatory poikiloderma with hair abnormalities and acral keratoses
Species: Saccharomyces cerevisiae S288C
Database: Alliance of Genome Resources disease annotations
Description: A skin disease characterized by mottled hyper- and hypopigmentation of the skin, sparse scalp hair and eyelashes, sparse or absent eyebrows, and palmoplantar keratoses that has material basis in homozygous mutation in the LTV1 gene on chromosome 6q24.2.
Identifier: DOID:0070510
Synonyms: IPHAK; LIPHAK; LIPHAK syndrome
Parent terms: is a autosomal recessive disease; is a pigmentation disease; is a palmoplantar keratosis; is a hair disease; is a Skin Abnormalities
Evidence codes: IEA electronic annotation; IMP mutant phenotype; ISS sequence or structural similarity

Associated genes (1):
- LTV1 (ribosome biogenesis protein LTV1): implicated, IMP PMID:37910572; ISS based on LTV1 (Hsa) PMID:37910572 | implicated via orthology, IEA based on LTV1 (Hsa)
